MP_SACRAL_VERTEBRAL_FUSION
Mus musculus, MSigDB 2026.2.Mm, Mammalian Phenotype Ontology

the union of one or more sacral vertebrae into a single structure in species where this does not normally occur

Exact source: MP:0004622

Members (13):
- Sulf2 (sulfatase 2)
- Nacc1 (nucleus accumbens associated 1, BEN and BTB (POZ) domain containing)
- Hoxd9 (homeobox D9)
- Nrarp (Notch-regulated ankyrin repeat protein)
- Hoxd13 (homeobox D13)
- Psen1 (presenilin 1)
- Hoxd10 (homeobox D10)
- Chuk (conserved helix-loop-helix ubiquitous kinase)
- Axin1 (axin 1)
- Gli3 (GLI-Kruppel family member GLI3)
- Bmal1 (basic helix-loop-helix ARNT like 1)
- Ror2 (receptor tyrosine kinase-like orphan receptor 2)
- Mecom (MDS1 and EVI1 complex locus)
